C-C motif chemokine 19 receptor activity
Homo sapiens, Gene Ontology annotations

Combining with the C-C motif chemokine 19 (CCL19) and transmitting the signal from one side of the membrane to the other to initiate a change in cell activity.

Identifier: GO:0038117
Parent terms: is a C-C chemokine receptor activity
Aspect: molecular function
Evidence codes: IBA biological aspect of ancestor; IDA direct assay

Genes annotated directly (1):
- CCR7 (C-C motif chemokine receptor 7): enables, IDA (has input UniProtKB:O70460) PMID:9507024; IBA
